# neuromast hair cell development

Organism: Bos taurus
Source: Gene Ontology annotations
Aspect: biological process
Evidence codes: ISS sequence or structural similarity

The process whose specific outcome is the progression of a neuromast hair cell over time, from its formation to the mature structure. A neuromast hair cell is a hair cell that acts as a sensory receptor of the neuromast; it is morphologically polarized as a result of the relative position of the single kinocilium and the clusters of stereocilia on its apical surface. Cell development does not include the steps involved in committing a cell to a specific fate.

Genes annotated directly (1):
- SLC44A4 (solute carrier family 44 member 4): involved in, ISS

Further genes annotated to more specific terms (1):
- TMEM132E (transmembrane protein 132E)

Identifier: GO:0035675
Parent terms: is a neuron development; part of neuromast hair cell differentiation
Child terms with annotated genes: posterior lateral line neuromast hair cell development (1)
